Organism: Canis lupus familiaris
Source: Gene Ontology annotations
Aspect: molecular function
Evidence codes: IBA biological aspect of ancestor; IEA electronic annotation

Genes annotated directly (3):
- HIP1 (huntingtin interacting protein 1): enables, IBA
- HIP1R (huntingtin interacting protein 1 related): enables, IBA
- PALM (paralemmin): enables, IEA

Genes annotated directly: contributes to, IBA (4):
- A0A8I3NQY1
- A0A8I3S0P8
- ACTR1A (actin related protein 1A)
- ACTR1B (actin related protein 1B)

GO term: cytoskeletal protein-membrane anchor activity
The binding activity of a molecule that brings together a cytoskeletal protein or protein complex and a plasma membrane lipid or membrane-associated protein, in order to maintain the localization of the cytoskeleton at a specific cortical membrane location.
Identifier: GO:0106006
Synonyms: cytoskeletal protein to membrane recruiting activity
Parent terms: is a cytoskeletal adaptor activity; is a protein-membrane adaptor activity
